GOBP_PYRIDINE_CONTAINING_COMPOUND_CATABOLIC_PROCESS
Homo sapiens, MSigDB 2026.2.Hs, GO biological process

pyridine-containing compound catabolic process

Exact source: GO:0072526

Members (91):
NUPR1, ALDOC, RPTOR, SLC4A4, PFKFB1, PFKFB3, MLST8, TRIM63, HK3, PRKAG3, EIF6, PARP14, ZBTB20, PKM, UCP2, PGK2, ENO2, PNP, NUDT17, PGM1, PGAM2, BPGM, OGT, ARL2, JMJD8,
PGAM1, TIGAR, ENO3, PFKFB2, GCKR, SIRT6, ALDOA, IFNG, PRKAG1, PRKAA2, MLXIPL, TPI1, ARNT, NCOR1, GAPDHS, P2RX7, PFKM, PPP2CA, PRKACA, SRC, ADPGK, PFKFB4, HIF1A, PRXL2C, QPRT,
APP, GIT1, FLCN, ALDOB, PFKL, NNMT, PDXP, EP300, PGK1, FBP1, GAPDH, PSEN1, GPI, UCHL1, SLC2A6, PRKAA1, LDHA, ENO1, ACTN3, GCK, HK1, STING1, FOXK1, ENO4, SARM1,
HKDC1, CBFA2T3, PFKP, MTOR, PKLR, PPARA, NUDT12, HDAC4, HK2, FOXK2, INSR, PRKAG2, INS, PGAM4, ZBTB7A, IGF1
